Organism: Mus musculus
Source: miEAA, GO Annotations indirect mature

microRNAs (3):
- mmu-miR-26a-5p
- mmu-miR-541-5p
- mmu-miR-758-3p

microRNA set: myo-inositol:proton symporter activity (GO:0005366)
